PD133383
Homo sapiens, Probes & Drugs

Targets (5):
- DRD1 (dopamine receptor D1): cellular pActivity 5.85
- DRD2 (dopamine receptor D2): cellular pActivity 8.11
- DRD3 (dopamine receptor D3): cellular pActivity 7.73
- DRD4 (dopamine receptor D4): cellular pActivity 8.37
- HTR2A (5-hydroxytryptamine receptor 2A): cellular pActivity 5.82
